GSK2646264
Homo sapiens, Probes & Drugs

Targets (8):
- LRRK2 (leucine rich repeat kinase 2): inhibitor; biochemical pActivity 5.4
- AURKA (aurora kinase A): inhibitor; biochemical pActivity 4.3
- KDR (kinase insert domain receptor): inhibitor; biochemical pActivity 4.5
- GSK3B (glycogen synthase kinase 3 beta): inhibitor; biochemical pActivity 5.3
- JAK2 (Janus kinase 2): inhibitor; biochemical pActivity 5.0
- LCK (LCK proto-oncogene, Src family tyrosine kinase): inhibitor; biochemical pActivity 5.4
- AURKB (aurora kinase B): inhibitor; biochemical pActivity 4.6
- SYK (spleen associated tyrosine kinase): inhibitor; biochemical pActivity 7.1
